Macular dystrophy corneal type 1
Homo sapiens, Enrichr library Rare Diseases AutoRIF ARCHS4 Predictions

Set type: genes associated with a disease
Resource: https://amp.pharm.mssm.edu/geneshot/

Genes (200):
ABCC1, ACO1, ACTN1, ADAM9, ADAMTS2, ADGRA2, ADM, AMPD3, ANO6, ANXA5, ARHGAP31, ATP13A3, ATRN, BCL3, BMP1, C1QC, C1R, C1S, CAVIN1, CCDC80, CD151, CD163, CD248, CD68, CD81,
CDC42BPB, CDKN1A, CEBPB, CHPF2, CKAP4, CLIC4, CLMP, CNOT12, COL12A1, COL16A1, COL1A1, COL3A1, COL5A1, COL5A2, COL6A1, COL6A2, CREG1, CRIM1, CRTAP, CTHRC1, CTSB, CTSL, CTSZ, CXCL3, CYFIP1,
CYP1B1, DAB2, DDR2, DRAM1, DSE, ECM1, EFEMP2, EHD2, EMILIN1, EMILIN2, EMP1, ENG, EPAS1, EVC, EXT2, FAM20C, FBLN2, FBN1, FKBP10, FKBP9, FN1, FNDC3B, FOSL2, FSTL1, GAA,
GASK1B, GNS, GPR84, GRINA, GRN, H6PD, HDLBP, HEG1, HEXB, HTRA1, IER3, IL13RA1, IL1R1, IL6ST, INF2, IRAK2, ITGAV, ITGB1, ITGB5, ITPKC, JCAD, KANK2, KIRREL1, LAMA4, LAMB1,
LAMB2, LAMC1, LAMP1, LATS2, LGALS1, LHFPL2, LILRB4, LMNA, LRP1, LRRC32, LTBP2, MAPKAPK2, METRNL, MGAT1, MMP14, MMP19, MMP2, MMP9, MRC2, MSC, MXRA8, MYO1C, MYO1E, MYOF, NAGLU,
NDST1, NECTIN2, NIBAN2, NID1, NINJ1, NNMT, NRP2, NUCB1, OLFML2B, OSMR, PALM2AKAP2, PARVA, PCOLCE, PDCD1LG2, PDGFB, PDGFRB, PFKFB3, PI4K2A, PLAUR, PLEKHM2, PLOD1, PLXND1, PPARD, PSAP, PTGS2,
PTK7, PTX3, PVR, PXDC1, PXDN, RAB11FIP5, RAB3IL1, RAB7B, RCN3, RRAS, RRBP1, SASH1, SDF4, SEC61A1, SELENON, SERPING1, SERPINH1, SH3PXD2A, SH3PXD2B, SHC1, SLC12A4, SLC39A13, SLC39A7, SNX33, SNX9,
SOCS3, SORBS3, SPARC, SPHK1, SPSB1, SQSTM1, SRC, SRPX, SRPX2, STOM, TBC1D2B, TGFBR2, THBS1, TIMP2, TMBIM1, TMEM63B, TNIP1, TNS3, TOM1, TPM4, TRIP10, TSPAN4, VASN, ZC3H12A, ZDHHC5
